Organism: Pseudomonas aeruginosa PAO1
Source: Gene Ontology annotations
Aspect: molecular function
Evidence codes: IBA biological aspect of ancestor; IEA electronic annotation; IMP mutant phenotype; ISS sequence or structural similarity

Genes annotated directly (1):
- hemN (oxygen-independent coproporphyrinogen-III oxidase): enables, IMP PMID:9767567; IEA; ISS; IBA

GO term: coproporphyrinogen dehydrogenase activity
Catalysis of the reaction: coproporphyrinogen III + 2 S-adenosyl-L-methionine = protoporphyrinogen IX + 2 CO2 + 2 L-methionine + 2 5'-deoxyadenosine.
Identifier: GO:0051989
Synonyms: oxygen-independent coproporphyrinogen-III oxidase activity
Parent terms: is a oxidoreductase activity, acting on the CH-CH group of donors
